Organism: Mus musculus
Source: Gene Ontology annotations
Aspect: biological process
Evidence codes: IBA biological aspect of ancestor; IDA direct assay; IEA electronic annotation; IMP mutant phenotype; ISO sequence orthology; ISS sequence or structural similarity

Genes annotated directly (2):
- Asmt (acetylserotonin O-methyltransferase): acts upstream of or within, IDA PMID:20308563; IMP PMID:3941912 | involved in, IBA; IEA; ISO
- Aanat (arylalkylamine N-acetyltransferase): involved in, ISS; IEA; ISO

GO term: melatonin biosynthetic process
The chemical reactions and pathways resulting in the formation of melatonin (N-acetyl-5-methoxytryptamine).
Identifier: GO:0030187
Synonyms: melatonin anabolism; melatonin biosynthesis; melatonin formation; melatonin synthesis
Parent terms: is a melatonin metabolic process; is a indole-containing compound biosynthetic process; is a hormone biosynthetic process
